Organism: Schizosaccharomyces pombe
Source: Gene Ontology annotations
Aspect: molecular function
Evidence codes: EXP inferred from experiment; IBA biological aspect of ancestor; IEA electronic annotation; IPI physical interaction; ISO sequence orthology; NAS non-traceable author statement

Genes annotated directly (8):
- nem2: enables, NAS; IEA
- pab1: contributes to, EXP PMID:28103117 | enables, IEA
- par1: enables, IEA
- par2: enables, IEA
- psy2: enables, IEA
- reg1: enables, ISO
- sds22: enables, IPI with dis2 PMID:15335873
- zds1: enables, ISO

Genes annotated directly: enables, IBA (4):
- tap42 (TAP42-like family protein)
- paa1
- ekc1
- SPOM_SPAC6B12.13

Further genes annotated to more specific terms (11):
sds23, tip41, tfg1, ice2, ypa2, cnb1, glc8, igo1, ypa1, hal3, rcn1

GO term: protein phosphatase regulator activity
Binds to and modulates the activity of a protein phosphatase.
Identifier: GO:0019888
Parent terms: is a phosphatase regulator activity
Child terms with annotated genes: protein phosphatase inhibitor activity (7); calcium-dependent protein serine/threonine phosphatase regulator activity (2); protein phosphatase activator activity (10)
